Organism: Homo sapiens
Source: GTRD 20.06 (part 1 of 6)
Method: at least one ChIP-seq meta-cluster of the factor in the promoter, -1000 to +100 bp from the transcription start site

Bound genes (15797):
7SK, A1BG, A1BG-AS1, A2M-AS1, AAAS, AACS, AADAT, AAGAB, AAMDC, AAMP, AANAT, AAR2, AARD, AARS2, AASDHPPT, AATBC, AATF, ABAT, ABCA1, ABCA11P, ABCA15P, ABCA17P, ABCA2, ABCA3, ABCA4,
ABCA5, ABCA7, ABCA8, ABCB1, ABCB10, ABCB6, ABCB8, ABCB9, ABCC1, ABCC10, ABCC11, ABCC3, ABCC4, ABCC5, ABCC5-AS1, ABCC6P1, ABCC8, ABCD1, ABCD3, ABCD4, ABCF1, ABCF3, ABCG1, ABCG2, ABCG4,
ABHD1, ABHD11, ABHD12, ABHD13, ABHD14A, ABHD14A-ACY1, ABHD14B, ABHD16A, ABHD17A, ABHD17B, ABHD18, ABHD2, ABHD3, ABHD4, ABHD5, ABHD6, ABHD8, ABI1, ABI2, ABITRAM, ABL1, ABL2, ABLIM1, ABLIM2, ABLIM3,
ABR, ABRACL, ABRAXAS1, ABRAXAS2, ABT1, ABTB1, ABTB2, ABTB3, AC000403.1, AC001226.1, AC002310.2, AC002310.4, AC002456.1, AC002470.1, AC002550.2, AC002551.1, AC003092.1, AC003102.1, AC003991.1, AC004156.1, AC004257.1, AC004466.2, AC004528.2, AC004706.1, AC004771.4,
AC004803.1, AC004825.2, AC004839.2, AC004895.1, AC004908.2, AC005072.1, AC005100.1, AC005154.3, AC005229.4, AC005280.1, AC005288.1, AC005324.5, AC005332.1, AC005332.4, AC005342.1, AC005486.1, AC005523.1, AC005586.2, AC005606.2, AC005609.5, AC005614.1, AC005625.1, AC005696.1, AC005759.1, AC005779.2,
AC005785.1, AC005786.2, AC005837.4, AC005863.1, AC005920.1, AC005954.2, AC005972.1, AC005972.3, AC006026.3, AC006058.3, AC006076.1, AC006115.1, AC006213.2, AC006238.1, AC006449.1, AC006449.2, AC006449.6, AC006483.2, AC006504.7, AC006511.4, AC007036.2, AC007250.1, AC007375.3, AC007405.3, AC007493.2,
AC007495.1, AC007637.1, AC007663.3, AC007780.1, AC007834.1, AC007881.3, AC007991.3, AC008060.2, AC008115.1, AC008406.3, AC008438.2, AC008443.4, AC008522.1, AC008567.2, AC008572.1, AC008592.2, AC008608.2, AC008622.2, AC008686.1, AC008734.2, AC008735.2, AC008738.1, AC008763.1, AC008764.6, AC008897.3,
AC009041.1, AC009097.4, AC009126.1, AC009127.1, AC009133.2, AC009133.4, AC009163.7, AC009309.1, AC009403.2, AC009560.1, AC009570.1, AC009812.1, AC009955.2, AC009961.1, AC010139.1, AC010145.1, AC010198.1, AC010205.1, AC010223.1, AC010271.2, AC010280.1, AC010327.5, AC010336.1, AC010336.3, AC010487.3,
AC010504.1, AC010654.1, AC010735.2, AC010761.2, AC010761.5, AC010761.6, AC010907.2, AC010913.1, AC010976.1, AC010997.2, AC010997.3, AC010997.5, AC011445.1, AC011445.2, AC011450.1, AC011455.1, AC011466.1, AC011481.1, AC011495.3, AC011498.1, AC011611.2, AC011815.1, AC011815.2, AC012150.1, AC012313.7,
AC012313.9, AC012358.3, AC012368.1, AC012485.1, AC012508.2, AC012560.1, AC012615.1, AC012615.5, AC013356.2, AC013394.1, AC013546.1, AC013553.3, AC013565.3, AC013726.1, AC013762.1, AC015660.3, AC015712.1, AC015795.1, AC015802.1, AC015802.5, AC015813.4, AC015849.2, AC015871.4, AC015912.3, AC015967.1,
AC016257.1, AC016405.2, AC016738.1, AC016773.1, AC016831.1, AC016876.3, AC016877.3, AC017083.1, AC017100.1, AC017104.1, AC017116.1, AC018552.3, AC018653.1, AC018653.3, AC018730.1, AC018761.2, AC018926.2, AC019131.1, AC019254.1, AC019257.2, AC020558.1, AC020611.2, AC020656.1, AC020659.2, AC020765.2,
AC020905.1, AC020910.5, AC020922.4, AC020978.4, AC021016.3, AC021188.1, AC021242.3, AC021439.1, AC021491.1, AC021739.2, AC021739.5, AC022007.1, AC022098.2, AC022098.4, AC022113.1, AC022146.2, AC022154.1, AC022182.1, AC022364.1, AC022509.4, AC022613.2, AC023347.1, AC023509.3, AC023790.2, AC024267.6,
AC024575.1, AC024884.2, AC025048.1, AC025162.2, AC025262.1, AC025287.2, AC025754.1, AC026124.2, AC026191.1, AC026202.2, AC026202.3, AC026316.2, AC026458.2, AC026471.1, AC026471.4, AC026620.1, AC026691.1, AC026803.2, AC026954.3, AC027088.1, AC027277.2, AC027307.1, AC027644.3, AC027682.6, AC034102.3,
AC034102.6, AC040934.1, AC044849.1, AC048341.2, AC048387.1, AC051619.7, AC051619.8, AC051649.1, AC053503.5, AC055811.3, AC064801.1, AC064836.3, AC067751.1, AC067817.1, AC067930.1, AC067930.3, AC067960.1, AC068025.1, AC068205.2, AC068389.2, AC068418.1, AC068473.5, AC068580.1, AC068724.1, AC068790.6,
AC068831.6, AC069148.1, AC069185.1, AC069213.1, AC069307.1, AC073046.1, AC073050.1, AC073263.2, AC073283.2, AC073389.1, AC073508.3, AC073842.2, AC073957.1, AC073957.2, AC074011.1, AC074044.1, AC074050.2, AC074135.1, AC074212.1, AC074237.1, AC074286.1, AC078802.1, AC078846.1, AC078883.2, AC079305.1,
AC079305.3, AC079336.1, AC079447.1, AC079834.2, AC080013.5, AC080188.1, AC083843.2, AC083862.2, AC083880.1, AC084018.1, AC084082.1, AC084125.1, AC084262.1, AC084809.1, AC087164.1, AC087239.1, AC087289.2, AC087289.5, AC087392.5, AC087623.2, AC087749.2, AC087752.3, AC090115.1, AC090360.1, AC090377.1,
AC090527.3, AC090607.5, AC090630.1, AC090826.2, AC090844.2, AC091045.1, AC091133.3, AC091212.1, AC091271.1, AC091564.6, AC091705.1, AC091965.1, AC092067.1, AC092117.1, AC092119.2, AC092143.2, AC092168.1, AC092279.1, AC092295.1, AC092431.1, AC092468.1, AC092634.4, AC092675.2, AC092720.1, AC092807.3,
AC092902.2, AC092944.1, AC093074.1, AC093152.1, AC093503.1, AC093512.1, AC093627.3, AC093904.1, AC096920.1, AC097358.2, AC097372.1, AC097639.1, AC097724.1, AC098850.2, AC098934.4, AC099343.2, AC099508.1, AC099524.1, AC099811.5, AC100778.2, AC100778.3, AC100791.3, AC100835.1, AC103591.3, AC103724.3,
AC103740.2, AC103952.1, AC104123.1, AC104187.1, AC104389.5, AC104461.1, AC104506.1, AC104532.2, AC104564.2, AC104564.3, AC104564.4, AC104623.1, AC104662.2, AC104664.1, AC104695.4, AC104984.1, AC105105.2, AC105105.4, AC105137.2, AC105219.2, AC106028.2, AC106028.5, AC106789.1, AC106795.3, AC106820.4,
AC108134.2, AC108142.1, AC108488.1, AC108751.4, AC110285.5, AC110285.6, AC110769.2, AC112220.2, AC112484.1, AC112907.1, AC113189.1, AC113398.2, AC114271.1, AC114488.3, AC114730.1, AC114956.3, AC115618.1, AC116021.1, AC116036.2, AC117386.2, AC117394.2, AC118553.1, AC118658.1, AC118755.2, AC119427.1,
AC120024.1, AC120498.9, AC121338.2, AC121761.2, AC123595.2, AC124067.4, AC124784.1, AC125494.1, AC125613.1, AC126407.1, AC126696.1, AC126755.3, AC126763.1, AC126773.6, AC127002.2, AC127029.2, AC127496.2, AC127496.3, AC127496.5, AC127522.1, AC128687.2, AC130343.2, AC130710.1, AC131212.1, AC131235.3,
AC131254.2, AC132872.1, AC133550.3, AC133552.5, AC133919.2, AC134043.2, AC134349.1, AC134772.1, AC135048.3, AC135050.3, AC135050.5, AC135178.4, AC136628.1, AC137590.2, AC137630.3, AC138466.1, AC138512.1, AC138932.2, AC139149.1, AC139493.2, AC139530.1, AC142472.1, AC144831.1, AC145124.1, AC145207.7,
AC145285.3, AC145285.6, AC147067.1, AC211433.2, AC211476.2, AC231533.1, AC233280.1, AC233701.1, AC233992.3, AC239799.1, AC242426.2, AC242426.3, AC243547.2, AC243571.2, AC243585.2, AC244453.2, AC245014.1, AC245014.3, AC245052.1, AC245140.2, AC245884.8, AC254629.1, AC254633.1, ACAA1, ACAA2,
ACACA, ACACB, ACAD11, ACAD8, ACAD9, ACADM, ACADS, ACADSB, ACADVL, ACAP1, ACAP2, ACAP3, ACAT1, ACAT2, ACBD3, ACBD4, ACBD5, ACBD7, ACCS, ACD, ACE, ACER2, ACER3, ACHE, ACIN1,
ACKR2, ACKR3, ACLY, ACO1, ACO2, ACOT1, ACOT11, ACOT13, ACOT2, ACOT6, ACOT7, ACOT8, ACOT9, ACOX1, ACOX2, ACOX3, ACOXL, ACP1, ACP2, ACP6, ACSBG2, ACSF2, ACSF3, ACSL1, ACSL3,
ACSL4, ACSL6, ACSM5, ACSS1, ACSS2, ACSS3, ACTA2, ACTB, ACTG1, ACTG1P25, ACTL6A, ACTL6B, ACTMAP, ACTN1, ACTN1-DT, ACTN2, ACTN3, ACTN4, ACTR10, ACTR1A, ACTR1AP1, ACTR1B, ACTR2, ACTR3, ACTR3B,
ACTR3C, ACTR5, ACTR6, ACTR8, ACVR1, ACVR1B, ACVR1C, ACVR2A, ACVR2B, ACVR2B-AS1, ACVRL1, ACY1, ACYP2, AD000671.3, ADA, ADA2, ADAM10, ADAM11, ADAM15, ADAM17, ADAM19, ADAM22, ADAM23, ADAM29, ADAM9,
ADAMTS1, ADAMTS10, ADAMTS14, ADAMTS15, ADAMTS19, ADAMTS3, ADAMTS4, ADAMTS6, ADAMTS7, ADAMTS7P4, ADAMTS9-AS2, ADAMTSL4, ADAMTSL5, ADAP1, ADAP2, ADAR, ADARB1, ADAT1, ADAT2, ADAT3, ADCK5, ADCY1, ADCY3, ADCY4, ADCY5,
ADCY7, ADCYAP1R1, ADD1, ADD2, ADD3, ADD3-AS1, ADGB, ADGB-DT, ADGRA1, ADGRA3, ADGRB2, ADGRB3, ADGRE2, ADGRE3, ADGRE5, ADGRF1, ADGRF3, ADGRG1, ADGRG6, ADGRL3, ADGRV1, ADH5, ADHFE1, ADI1, ADIPOR1,
ADISSP, ADK, ADM, ADM2, ADNP, ADNP-AS1, ADNP2, ADORA1, ADORA2A, ADPGK, ADPRH, ADPRM, ADRA1A, ADRA1B, ADRA2A, ADRA2B, ADRB1, ADRM1, ADSL, ADSS1, ADSS2, AEBP2, AEN, AF111167.1, AF111169.2,
AF129075.2, AF129408.1, AFAP1, AFAP1L1, AFAP1L2, AFDN, AFF1, AFF4, AFF4-DT, AFG1L, AFG2A, AFG3L1P, AFG3L2, AFMID, AFP, AFTPH, AGA, AGAP1, AGAP1-IT1, AGAP2-AS1, AGAP3, AGBL2, AGBL3, AGBL4, AGBL5,
AGBL5-AS1, AGFG1, AGFG2, AGGF1, AGK, AGK-DT, AGL, AGMAT, AGO1, AGO2, AGO3, AGO4, AGPAT1, AGPAT3, AGPAT5, AGPS, AGPS-DT, AGR3, AGRN, AGT, AGTPBP1, AGXT, AHCTF1, AHCY, AHCYL1,
AHCYL2, AHDC1, AHI1, AHI1-DT, AHNAK, AHNAK2, AHR, AHRR, AHSA1, AHSA2P, AHSG, AIDA, AIF1L, AIFM1, AIFM2, AIFM3, AIG1, AIMP1, AIMP2, AIP, AIRIM, AJ003147.1, AJM1, AJUBA, AK1,
AK2, AK3, AK4, AK6, AK7, AK8, AK9, AKAIN1, AKAP1, AKAP1-DT, AKAP10, AKAP11, AKAP12, AKAP13, AKAP17A, AKAP19, AKAP2, AKAP5, AKAP8, AKAP8L, AKAP9, AKIP1, AKIRIN1, AKIRIN2, AKNA,
AKNAD1, AKR1A1, AKR1B1, AKR1C1, AKR7A2, AKT1, AKT1S1, AKT2, AKT3, AL008635.1, AL008721.2, AL020996.1, AL020997.2, AL021578.1, AL021878.2, AL022157.1, AL022313.2, AL022328.1, AL023803.3, AL023806.1, AL023881.1, AL031432.3, AL031665.2, AL031714.1, AL031848.1,
AL031848.2, AL033528.2, AL034428.1, AL034548.1, AL049597.2, AL049648.1, AL049796.1, AL049840.4, AL049874.3, AL050403.2, AL079343.1, AL080276.2, AL109614.1, AL109811.4, AL109945.1, AL109976.1, AL117332.1, AL117335.1, AL118522.1, AL118558.3, AL121761.1, AL121820.2, AL121906.1, AL121929.1, AL121987.1,
AL132711.1, AL132712.1, AL132801.1, AL132857.1, AL133304.3, AL133346.1, AL133396.2, AL133410.1, AL133520.1, AL133551.1, AL135905.1, AL135960.1, AL136114.1, AL136131.3, AL136141.1, AL136172.1, AL136301.1, AL136309.4, AL136376.1, AL136982.7, AL137009.1, AL137060.3, AL137802.2, AL137856.1, AL138762.1,
AL138767.1, AL138831.1, AL138831.2, AL138885.2, AL138895.1, AL138995.1, AL139035.1, AL139099.4, AL139246.5, AL139286.2, AL139288.1, AL139384.2, AL139412.1, AL139420.2, AL139424.1, AL139807.1, AL157400.3, AL157400.5, AL157813.1, AL157904.1, AL158151.3, AL158152.2, AL158211.3, AL158835.2, AL160291.1,
AL160313.1, AL160408.2, AL161668.1, AL161729.2, AL161756.1, AL161772.1, AL161785.3, AL161937.1, AL162171.1, AL162231.2, AL162258.2, AL162274.1, AL162311.3, AL162386.2, AL162412.1, AL162497.1, AL162595.2, AL162724.1, AL353622.2, AL353708.1, AL353708.3, AL353747.2, AL353771.1, AL353801.3, AL353803.4,
AL354811.1, AL354861.3, AL354892.1, AL354919.2, AL355001.2, AL355297.3, AL355482.1, AL355490.2, AL355803.1, AL355870.1, AL356310.1, AL356488.2, AL356652.1, AL356753.1, AL356859.1, AL357033.3, AL357314.1, AL358472.4, AL358473.1, AL358613.2, AL358790.1, AL358933.1, AL359182.1, AL359397.1, AL359551.1,
AL359710.1, AL359711.2, AL359878.1, AL359915.1, AL360012.1, AL360268.1, AL360270.3, AL365181.3, AL365295.1, AL365436.2, AL391069.3, AL392046.1, AL392172.1, AL442128.2, AL445248.1, AL445288.1, AL445490.1, AL445647.1, AL449266.1, AL449423.1, AL450344.3, AL450992.1, AL451085.1, AL512274.1, AL512604.3,
AL512625.2, AL513211.1, AL513320.1, AL583722.2, AL583722.4, AL590714.1, AL590787.1, AL591167.1, AL591845.1, AL596094.1, AL596244.1, AL627171.1, AL645608.1, AL645608.2, AL645608.8, AL645924.1, AL645939.4, AL662844.4, AL662884.1, AL663074.1, AL691403.2, AL691432.2, AL691482.3, AL713866.1, AL731577.2,
AL731684.1, AL732314.6, AL807740.1, AL928654.2, ALAD, ALAS1, ALB, ALCAM, ALDH16A1, ALDH18A1, ALDH1A2, ALDH1B1, ALDH1L1, ALDH1L2, ALDH2, ALDH3A2, ALDH3B1, ALDH4A1, ALDH7A1, ALDH9A1, ALDOA, ALDOC, ALG1, ALG10, ALG10B,
ALG11, ALG12, ALG13, ALG14, ALG1L9P, ALG2, ALG3, ALG5, ALG6, ALG8, ALG9, ALK, ALKAL2, ALKBH2, ALKBH3, ALKBH4, ALKBH5, ALKBH6, ALKBH7, ALLC, ALMS1, ALOX12B, ALOXE3, ALPK1, ALPK2,
ALPL, ALS2, ALS2CL, ALYREF, AMACR, AMBP, AMBRA1, AMD1, AMDHD1, AMDHD2, AMER1, AMER3, AMFR, AMH, AMIGO1, AMIGO2, AMIGO3, AMMECR1L, AMN, AMN1, AMN1-AS1, AMOT, AMOTL1, AMOTL2, AMPD2,
AMPD3, AMPH, AMT, AMZ1, AMZ2, AMZ2P1, ANAPC1, ANAPC10, ANAPC11, ANAPC13, ANAPC15, ANAPC16, ANAPC2, ANAPC4, ANAPC5, ANAPC7, ANG, ANGEL1, ANGEL2, ANGPTL1, ANGPTL2, ANGPTL4, ANGPTL6, ANK2, ANK3,
ANKAR, ANKEF1, ANKFY1, ANKHD1, ANKHD1-DT, ANKHD1-EIF4EBP3, ANKIB1, ANKLE1, ANKLE2, ANKMY1, ANKMY2, ANKRA2, ANKRD1, ANKRD10, ANKRD11, ANKRD12, ANKRD13A, ANKRD13B, ANKRD13C, ANKRD13C-DT, ANKRD13D, ANKRD16, ANKRD17, ANKRD17-DT, ANKRD18B,
ANKRD20A5P, ANKRD23, ANKRD24, ANKRD26P3, ANKRD27, ANKRD28, ANKRD29, ANKRD31, ANKRD33B, ANKRD34A, ANKRD34C-AS1, ANKRD35, ANKRD36, ANKRD36B, ANKRD36BP2, ANKRD36C, ANKRD37, ANKRD39, ANKRD40, ANKRD44, ANKRD46, ANKRD49, ANKRD50, ANKRD52, ANKRD53,
ANKRD54, ANKRD6, ANKRD60, ANKRD7, ANKRD9, ANKS1A, ANKS1B, ANKS3, ANKS6, ANKUB1, ANLN, ANO1, ANO10, ANO3, ANO6, ANO7, ANO8, ANO9, ANP32A, ANP32B, ANP32E, ANTKMT, ANTXR1, ANTXR2, ANXA11,
ANXA2, ANXA2R, ANXA3, ANXA4, ANXA5, ANXA6, ANXA7, ANXA9, AOAH, AOPEP, AOX1, AP000282.1, AP000347.2, AP000355.1, AP000439.3, AP000640.1, AP000692.2, AP000769.2, AP000781.1, AP000892.1, AP000894.4, AP000911.1, AP000936.1, AP001007.2, AP001062.2,
AP001107.2, AP001107.3, AP001107.5, AP001160.2, AP001160.3, AP001178.1, AP001267.2, AP001269.4, AP001363.2, AP001412.1, AP001432.1, AP001437.1, AP001453.1, AP001619.1, AP001970.1, AP002478.2, AP002761.4, AP002807.1, AP003031.1, AP003059.1, AP003064.1, AP003068.1, AP003071.1, AP003119.1, AP003119.3,
AP003174.1, AP003396.3, AP003419.2, AP003419.3, AP004609.3, AP005120.1, AP005131.2, AP005131.3, AP005264.1, AP005329.3, AP005432.2, AP006287.2, AP006621.1, AP006623.1, AP1AR, AP1B1, AP1G1, AP1G2, AP1M1, AP1S1, AP1S2, AP2A1, AP2A2, AP2B1, AP2M1,
AP2S1, AP3B1, AP3B2, AP3D1, AP3M1, AP3M2, AP3S1, AP3S2, AP4B1, AP4E1, AP4M1, AP4S1, AP5B1, AP5M1, AP5S1, AP5Z1, APAF1, APBA1, APBA2, APBB1, APBB2, APBB3, APC, APC2, APEH,
APEX1, APEX2, APH1A, APH1B, API5, APIP, APLF, APLN, APLP1, APLP2, APMAP, APOA2, APOA5, APOB, APOBEC3B, APOBEC3C, APOBEC3D, APOC1, APOE, APOF, APOL2, APOL4, APOLD1, APOM, APOO,
APOOL, APP, APPBP2, APPL1, APRT, APTR, APTX, AQP1, AQP11, AQP3, AQP5, AQP5-AS1, AQP6, AQP7, AQR, AR, ARAP1, ARAP2, ARAP2-AS1, ARAP3, ARB2A, ARC, ARCN1, AREL1, ARF1,
ARF3, ARF4, ARF5, ARF6, ARFGAP1, ARFGAP2, ARFGEF1, ARFGEF1-DT, ARFGEF2, ARFIP1, ARFIP2, ARFRP1, ARG2, ARGLU1, ARHGAP1, ARHGAP11A, ARHGAP11B-DT, ARHGAP12, ARHGAP17, ARHGAP19, ARHGAP19-SLIT1, ARHGAP20, ARHGAP21, ARHGAP22, ARHGAP23,
ARHGAP24, ARHGAP25, ARHGAP26, ARHGAP27, ARHGAP28, ARHGAP29, ARHGAP29-AS1, ARHGAP31, ARHGAP31-AS1, ARHGAP32, ARHGAP33, ARHGAP35, ARHGAP4, ARHGAP40, ARHGAP42-AS1, ARHGAP45, ARHGAP5, ARHGAP8, ARHGDIA, ARHGEF1, ARHGEF10, ARHGEF10L, ARHGEF11, ARHGEF12, ARHGEF16,
ARHGEF17, ARHGEF17-AS1, ARHGEF18, ARHGEF19, ARHGEF2, ARHGEF2-AS2, ARHGEF26, ARHGEF26-AS1, ARHGEF28, ARHGEF3, ARHGEF37, ARHGEF39, ARHGEF4, ARHGEF4-AS1, ARHGEF40, ARHGEF6, ARHGEF7, ARID1A, ARID1B, ARID2, ARID3A, ARID3B, ARID3C, ARID4A, ARID4B,
ARID5A, ARID5B, ARIH1, ARIH2, ARIH2OS, ARK2C, ARK2N, ARL1, ARL10, ARL11, ARL13B, ARL14EP, ARL15, ARL16, ARL17A, ARL2, ARL2-SNX15, ARL2BP, ARL3, ARL4A, ARL4D, ARL5A, ARL5B, ARL6, ARL6IP1,
ARL6IP4, ARL6IP5, ARL6IP6, ARL8A, ARL8B, ARLN, ARMC1, ARMC10, ARMC2, ARMC5, ARMC6, ARMC7, ARMC8, ARMCX1, ARMCX2, ARMCX3, ARMCX4, ARMCX5, ARMCX5-GPRASP2, ARMH1, ARMH3, ARMH4, ARNT, ARNT2, ARNT2-DT,
ARPC1A, ARPC1B, ARPC2, ARPC3, ARPC4, ARPC4-TTLL3, ARPC5, ARPC5L, ARPIN, ARPIN-AP3S2, ARPP19, ARRB1, ARRB2, ARRDC1, ARRDC1-AS1, ARRDC2, ARRDC3, ARRDC3-AS1, ARRDC4, ARSA, ARSD, ARSF, ARSG, ARSI, ART1,
ART3, ART4, ART5, ARTN, ARV1, ARVCF, ARX, AS3MT, ASAH1, ASAP1, ASAP2, ASAP3, ASB1, ASB16-AS1, ASB2, ASB4, ASB6, ASB7, ASCC1, ASCC2, ASCC3, ASCL1, ASF1A, ASGR1, ASGR2,
ASH1L, ASH2L, ASIC1, ASL, ASNS, ASPDH, ASPH, ASPHD1, ASPHD2, ASPM, ASPNAT, ASPSCR1, ASRGL1, ASS1, ASTE1, ASTILCS, ASTL, ASTN1, ASTN2, ASXL1, ASXL2, ASXL3, ATAD1, ATAD2, ATAD2B,
ATAD3A, ATAD3B, ATAD5, ATAT1, ATE1, ATF1, ATF2, ATF3, ATF4, ATF6, ATF6-DT, ATF6B, ATF7, ATF7-NPFF, ATF7IP, ATF7IP2, ATG10, ATG101, ATG12, ATG13, ATG14, ATG16L1, ATG16L2, ATG2A, ATG3,
ATG4A, ATG4B, ATG4C, ATG4D, ATG5, ATG7, ATG9B, ATIC, ATL1, ATL2, ATM, ATMIN, ATN1, ATOH8, ATOSB, ATOX1, ATP10D, ATP11A, ATP11B, ATP11C, ATP12A, ATP13A1, ATP13A2, ATP13A3, ATP13A4,
ATP1A1, ATP1A1-AS1, ATP1A2, ATP1B1, ATP1B2, ATP1B3, ATP23, ATP2A2, ATP2A3, ATP2B1, ATP2B2, ATP2B3, ATP2B4, ATP2C1, ATP2C2, ATP4A, ATP5F1A, ATP5F1B, ATP5F1C, ATP5F1E, ATP5IF1, ATP5MC1, ATP5MC2, ATP5MC3, ATP5ME,
ATP5MF, ATP5MF-PTCD1, ATP5MGP3, ATP5MJ, ATP5MK, ATP5PB, ATP5PD, ATP5PF, ATP6AP1, ATP6AP1-DT, ATP6V0A1, ATP6V0A2, ATP6V0B, ATP6V0C, ATP6V0CP3, ATP6V0D1, ATP6V0D1-DT, ATP6V0E1, ATP6V0E2, ATP6V0E2-AS1, ATP6V1A, ATP6V1B1-AS1, ATP6V1B2, ATP6V1C1, ATP6V1D,
ATP6V1E1, ATP6V1E2, ATP6V1F, ATP6V1G1, ATP6V1G2, ATP6V1G2-DDX39B, ATP6V1H, ATP7B, ATP8A2, ATP8A2P2, ATP8B1-AS1, ATP8B2, ATP8B3, ATP8B5P, ATP9B, ATPAF1, ATPAF2, ATPSCKMT, ATR, ATRAID, ATRN, ATXN1, ATXN10, ATXN1L, ATXN2,
ATXN2-AS, ATXN2L, ATXN3, ATXN7, ATXN7L1, ATXN7L2, ATXN7L3, ATXN7L3-AS1, AUH, AUNIP, AUP1, AURKAIP1, AURKB, AUTS2, AVL9, AVPI1, AVPR2, AXDND1, AXIN1, AXIN2, AZI2, AZIN1, AZIN2, B2M, B3GALNT1,
B3GALNT2, B3GALT2, B3GALT4, B3GALT5, B3GALT5-AS1, B3GALT6, B3GALT9, B3GAT1, B3GAT3, B3GLCT, B3GNT2, B3GNT5, B4GALNT1, B4GALNT3, B4GALT1, B4GALT2, B4GALT3, B4GALT4, B4GALT5, B4GALT6, B4GALT7, B4GAT1, B4GAT1-DT, B9D1, B9D2,
BAALC, BABAM1, BABAM2, BACC1, BACE1, BACE2, BACH2, BAD, BAG1, BAG2, BAG3, BAG4, BAG5, BAG6, BAHCC1, BAHD1, BAIAP2, BAIAP2-DT, BAIAP2L1, BAIAP2L2, BAIAP3, BAK1, BAMBI, BANF1, BANP,
BAP1, BARD1, BARHL1, BATF3, BAX, BAZ1A, BAZ1A-AS1, BAZ1B, BAZ2A, BAZ2B, BBC3, BBIP1, BBLN, BBOF1, BBOX1, BBS1, BBS12, BBS2, BBS4, BBS9, BBX, BCAM, BCAN, BCAN-AS2, BCAP29,
BCAP31, BCAR1, BCAR3, BCAS2, BCAS4, BCAT1, BCAT2, BCCIP, BCDIN3D-AS1, BCKDHA, BCKDHB, BCKDK, BCL10, BCL11A, BCL2, BCL2L1, BCL2L11, BCL2L12, BCL2L13, BCL2L2, BCL2L2-PABPN1, BCL3, BCL6, BCL7B, BCL7C,
BCL9, BCL9L, BCLAF1, BCOR, BCORL1, BCR, BCRP2, BCRP3, BCRP8, BCS1L, BDKRB1, BDNF, BDNF-AS, BECN1, BEGAIN, BEND3, BEND5, BEND6, BEND7, BEST2, BET1, BET1L, BEX2, BEX4, BEX5,
BFAR, BFSP1, BHLHA15, BHLHE40, BHLHE40-AS1, BHLHE41, BICC1, BICD1, BICD2, BICDL1, BICDL2, BICRA, BICRA-AS2, BICRAL, BID, BIK, BIN1, BIN3, BIRC2, BIRC3, BIRC5, BIRC6, BIRC7, BIVM, BKGD,
BLACAT1, BLCAP, BLM, BLOC1S1, BLOC1S2, BLOC1S3, BLOC1S5, BLOC1S5-TXNDC5, BLOC1S6, BLTP1, BLTP2, BLTP3A, BLTP3B, BLTP3B-DT, BLVRA, BLVRB, BLZF1, BMAL1, BMAL2, BMF, BMI1, BMP1, BMP2, BMP2K, BMP2K-DT,
BMP4, BMP7, BMP8B, BMPER, BMPR2, BMS1, BMS1P4, BMS1P4-AGAP5, BNC2, BNIP1, BNIP2, BNIP3, BNIP3L, BOC, BOD1, BOD1L1, BOLA1, BOLA3, BOLA3-DT, BOP1, BORA, BORCS5, BORCS7, BORCS8, BPGM,
BPHL, BPIFB2, BPNT1, BPNT2, BPTF, BRAT1, BRCA1, BRCA2, BRCC3, BRD1, BRD10, BRD2, BRD3, BRD3OS, BRD4, BRD7, BRD8, BRD9, BRF1, BRF2, BRI3, BRI3BP, BRINP2, BRINP3, BRINP3-DT,
BRIP1, BRIX1, BRK1, BRME1, BRMS1, BROX, BRPF1, BRPF3, BRSK1, BRSK2, BRWD1, BRWD3, BSCL2, BSDC1, BSG, BSN, BSN-DT, BSX, BTAF1, BTBD10, BTBD19, BTBD2, BTBD3, BTBD3-AS1, BTBD6,
BTBD7, BTBD9, BTD, BTF3L4, BTG2, BTG2-DT, BTG3, BTK, BTN2A2, BTNL12P, BTRC, BUB1B, BUB3, BUD13, BUD13-DT, BUD23, BUD31, BX255925.1, BX284668.6, BX323046.1, BYSL, BZW1, BZW1-AS1, BZW2, C10orf143,
C10orf88, C10orf90, C10orf95-AS1, C11orf24, C11orf52, C11orf58, C11orf68, C11orf71, C11orf91, C11orf96, C11orf97, C11orf98, C12orf43, C12orf57, C12orf75, C12orf76, C14orf119, C14orf132, C14orf93, C15orf40, C15orf61, C15orf62, C16orf46, C16orf86, C17orf100,
C17orf113, C17orf114, C17orf58, C17orf67, C17orf75, C18orf32, C18orf54, C19orf12, C19orf25, C19orf38, C19orf44, C19orf47, C19orf48P, C19orf53, C19orf73, C19orf81, C1D, C1GALT1, C1GALT1C1, C1GALT1C1L, C1orf122, C1orf141, C1orf159, C1orf174, C1orf198,
C1orf21, C1orf21-DT, C1orf210, C1orf216, C1orf220, C1orf35, C1orf50, C1orf52, C1orf53, C1orf56, C1orf74, C1QBP, C1QL1, C1QL1P1, C1QL2, C1QL4, C1QTNF1, C1QTNF12, C1QTNF6, C1RL, C1RL-AS1, C2, C20orf203, C20orf204, C20orf96,
C21orf58, C21orf91, C22orf23, C22orf31, C22orf39, C22orf46P, C2CD2, C2CD2L, C2CD3, C2CD4A, C2CD4C, C2CD5, C2orf15, C2orf42, C2orf68, C2orf69, C2orf72, C2orf76, C2orf78, C2orf92, C3, C3orf38, C3orf52, C3orf62, C3orf70,
C4orf33, C4orf36, C4orf46, C4orf51, C5AR1, C5orf15, C5orf24, C5orf63, C6orf118, C6orf120, C6orf132, C6orf136, C6orf141, C6orf47, C6orf52, C6orf58, C6orf62, C6orf89, C7orf57, C8G, C8orf33, C8orf44, C8orf58, C8orf76, C8orf82,
C8orf88, C9orf163, C9orf40, C9orf43, C9orf72, C9orf78, C9orf85, CA11, CA12, CA13, CA14, CA5B, CA5BP1, CA7, CA8, CAAP1, CAB39, CAB39L, CABIN1, CABLES1, CABLES2, CABP1, CABP1-DT, CABP4, CABYR,
CACFD1, CACHD1, CACNA1A, CACNA1D, CACNA1G, CACNA1G-AS1, CACNA1H, CACNA2D1, CACNA2D3, CACNA2D4, CACNB1, CACNB2, CACNB3, CACNB4, CACNG4, CACNG5, CACNG7, CACTIN, CACTIN-AS1, CACUL1, CACYBP, CAD, CADM1, CADM2, CADM4,
CADPS2, CAGE1, CALB1, CALB2, CALCOCO1, CALCOCO2, CALCR, CALD1, CALHM2, CALHM3, CALM1, CALM2, CALM3, CALR, CALR3, CALU, CAMK1D, CAMK2D, CAMK2G, CAMK2N1, CAMK2N2, CAMK4, CAMKK1, CAMKK2, CAMKMT,
CAMKV, CAMLG, CAMSAP1, CAMSAP2, CAMTA1, CAND1, CAND2, CANT1, CANX, CAP1, CAP1P2, CAP2, CAPG, CAPN1, CAPN1-AS1, CAPN10, CAPN10-DT, CAPN12, CAPN14, CAPN15, CAPN5, CAPN7, CAPN8, CAPN9, CAPNS1,
CAPRIN1, CAPRIN2, CAPS, CAPS2, CAPZA1, CAPZA2, CAPZB, CARD10, CARD14, CARD19, CARD8, CARHSP1, CARHSP1-DT, CARM1, CARMIL1, CARMIL2, CARMIL3, CARNMT1, CARS2, CARTPT, CASC11, CASC2, CASC3, CASC9, CASK,
CASKIN1, CASKIN2, CASP2, CASP3, CASP4, CASP6, CASP7, CASP8, CASP8AP2, CASP9, CASQ1, CAST, CASTOR1, CASTOR3P, CASZ1, CAT, CATSPER2P1, CATSPERD, CATSPERE, CATSPERG, CATSPERQ, CATSPERZ, CAV1, CAV2, CAV2-DT,
CBFA2T2, CBFA2T3, CBFB, CBL, CBLB, CBLL1, CBLN2, CBLN3, CBR3, CBR3-AS1, CBX1, CBX2, CBX3, CBX3P2, CBX4, CBX5, CBX6, CBX7, CBX8, CC2D1A, CC2D1B, CCAR1, CCAR2, CCDC102B, CCDC106,
CCDC107, CCDC110, CCDC112, CCDC117, CCDC12, CCDC120, CCDC121, CCDC124, CCDC125, CCDC126, CCDC127, CCDC134, CCDC136, CCDC137, CCDC138, CCDC14, CCDC142, CCDC144NL, CCDC146, CCDC148, CCDC149, CCDC15, CCDC150, CCDC157, CCDC159,
CCDC162P, CCDC163, CCDC167, CCDC169, CCDC169-SOHLH2, CCDC174, CCDC18, CCDC183, CCDC191, CCDC192, CCDC22, CCDC24, CCDC25, CCDC28A, CCDC28A-AS1, CCDC28B, CCDC3, CCDC30, CCDC32, CCDC33, CCDC33-AS1, CCDC34, CCDC38, CCDC40, CCDC42,
CCDC43, CCDC47, CCDC57, CCDC59, CCDC6, CCDC61, CCDC66, CCDC71L, CCDC74A, CCDC74B, CCDC74BP1, CCDC77, CCDC78, CCDC8, CCDC80, CCDC82, CCDC85A, CCDC85C, CCDC86, CCDC88A, CCDC88B, CCDC88C, CCDC88C-DT, CCDC9, CCDC90B,
CCDC91, CCDC92, CCDC92B, CCDC97, CCDC9B, CCHCR1, CCL20, CCL26, CCL8, CCM2, CCM2L, CCN2, CCN5, CCNA2, CCNB1, CCNB1IP1, CCNB2, CCNC, CCND1, CCND2, CCND3, CCNDBP1, CCNE1, CCNE2, CCNF,
CCNG1, CCNG2, CCNH, CCNI, CCNJ, CCNJL, CCNK, CCNL1, CCNL2, CCNO, CCNO-DT, CCNP, CCNT1, CCNT2, CCNY, CCNYL1, CCNYL7, CCR10, CCS, CCSAP, CCSER1, CCSER2, CCT2, CCT3, CCT4,
CCT5, CCT6A, CCT6P1, CCT6P3, CCT7, CCT8, CCZ1, CCZ1B, CD101-AS1, CD109, CD109-AS1, CD164, CD164L2, CD19, CD200, CD247, CD248, CD27-AS1, CD274, CD276, CD2AP, CD2BP2, CD300LG, CD302, CD320,
CD37, CD40, CD44, CD46, CD46P1, CD47, CD55, CD58, CD59, CD6, CD63, CD63-AS1, CD68, CD7, CD79B, CD81, CD81-AS1, CD82, CD83, CD8A, CD9, CD99, CD99L2, CD99P1, CDADC1,
CDAN1, CDC123, CDC14A, CDC14B, CDC16, CDC20, CDC20-DT, CDC20B, CDC23, CDC25A, CDC25B, CDC25C, CDC26, CDC27, CDC34, CDC37, CDC37L1, CDC37L1-DT, CDC40, CDC42, CDC42BPA, CDC42BPB, CDC42BPG, CDC42EP1, CDC42EP2,
CDC42EP3, CDC42EP4, CDC42EP5, CDC42SE1, CDC42SE2, CDC45, CDC50A, CDC50B, CDC7, CDC73, CDCA2, CDCA3, CDCA4, CDCA5, CDCA7, CDCA7L, CDCA8, CDH1, CDH11, CDH13-AS2, CDH15, CDH22, CDH23, CDH24, CDH3-AS1,
CDH5, CDH6, CDHR1, CDHR2, CDHR3, CDIN1, CDIP1, CDIPT, CDIPTOSP, CDK1, CDK10, CDK11A, CDK11B, CDK12, CDK13, CDK14, CDK16, CDK17, CDK18, CDK19, CDK2, CDK20, CDK2AP1, CDK2AP2, CDK3

Factor: KLF9 (KLF transcription factor 9)
